Organism: Drosophila melanogaster
Source: Gene Ontology annotations
Aspect: biological process
Evidence codes: IBA biological aspect of ancestor; IEA electronic annotation; IMP mutant phenotype

Genes annotated directly (1):
- Miox (Myo-inositol oxygenase): involved in, IMP PMID:36835596; IEA; IBA

GO term: inositol catabolic process
The chemical reactions and pathways resulting in the breakdown of inositol, 1,2,3,4,5,6-cyclohexanehexol, a growth factor for animals and microorganisms.
Identifier: GO:0019310
Synonyms: inositol breakdown; inositol catabolism; inositol degradation; vitamin Bh catabolic process; vitamin Bh catabolism
Parent terms: is a inositol metabolic process; is a polyol catabolic process
